Organism: Mus musculus
Source: miEAA, miRBase Seed family mature

microRNAs (1):
mmu-miR-6956-5p

microRNA set: GAGUGGG
